# GDP-mannose 4,6-dehydratase activity

Organism: Mus musculus
Source: Gene Ontology annotations
Aspect: molecular function
Evidence codes: IBA biological aspect of ancestor; IDA direct assay; IEA electronic annotation; ISO sequence orthology; ISS sequence or structural similarity

Catalysis of the reaction: GDP-alpha-D-mannose = GDP-4-dehydro-6-deoxy-alpha-D-mannose + H2O.

Genes annotated directly (1):
- Gmds (GDP-mannose 4, 6-dehydratase): enables, IDA (occurs in cytosol) PMID:29033318; IEA; ISS; IBA; 2 more

Identifier: GO:0008446
Parent terms: is a hydro-lyase activity
